# core of P-DMH

Organism: Mus musculus
Source: Enrichr library Allen Brain Atlas
Set type: genes expressed above or below the brain average in a brain structure
Resource: http://www.brain-map.org/

Up-regulated or higher (301):
Pou5f2, Dcaf7, Get1, Golga5, Lfng, Isl1, Fgfr3, Ece2, Ngb, Gnb2, Plcd1, Dnajc16, Zmym4, Zp3, Rps12, KIF4A, Fxyd6, Tgds, Pcdhgc3, Atic, Zfp57, Col22a1, Syce1, Alkbh4, Adra2a,
Spint2, Grik1, Gpr101, Fbxo10, Tro, Prmt2, Marveld3, Crb1, Vit, Rbm14, Tm4sf20, Trappc5, Trim56, C11ORF91, Nktr, Rrm2b, Adcyap1, Cgref1, Rab9b, Krtcap2, Syt10, Dlk1, Peg10, Clec1b, Apoe,
Rcn1, Agxt2, Tm7sf3, Rpl10, Pnma3, Donson, Gzmk, Lca5, Usp29, Atp13a4, Camsap1, Anks6, Otp, Samsn1, Abat, Scg2, Coq8b, Tm2d3, Asl, Tmem176a, Cd8b1, Mycbpap, Kdm5a, Podxl2, Itih3,
Dync2h1, Rtl5, Foxb1, Sdc2, Hfm1, Ets2, Gtf2i, Plxnc1, Fezf1, Fkbp6, CYP2J2, Adam29, Gnai2, Tekt1, Rabl2, Ormdl3, Slc37a1, Dlec1, Pcyox1, Mcfd2, Rest, Hap1, Efna5, Ccdc78, Magel2,
Rpn2, Stard3nl, Ddx39b, Lrrc36, Mindy4, Bsx, Poldip3, Adamts1, Rbl1, Adam7, Rs1, Marchf7, Ccdc82, Tspan12, Odad1, C22ORF23, Psmb4, Atoh1, Nnat, Mapk15, Tmx1, Nol3, Csn2, Cd99l2, Sox11,
Cnr2, Zfp830, Nlgn2, ZNF519, Ly96, Fah, Frat1, N4bp2, Fzd5, Slc5a3, RSPH3, Nova1, Masp2, Pcsk1, Ms4a8a, Gabrq, Mesd, Usp22, Arl10, Pmch, Strc, Tmed4, Hspa13, Usp24, Tnfaip3,
Nr5a1, Cnga4, Hdac2, Med21, Hc, Dnajc11, Prpsap2, Cpa4, Cdhr4, Ppp1r14c, Gpr171, Ascl2, Ttll8, Cdh2, Iqcb1, Psmb11, Samhd1, Ift81, Zbtb20, Acadvl, Fam161a, Dph2, Zfp639, Plagl1, Sfxn1,
Gsx1, Arhgap36, Pitpnm1, Lrrc46, LOC728392, Ccl24, Cst3, Cnn2, Clip2, Sytl4, Esyt3, Srsf2, Tmem212, Tac2, Pkp3, Tra2b, Rnpc3, Nr0b1, Mrgpre, Ghrhr, Frmpd2, Nipal3, Slc35e4, Prss33, Spag16,
Msrb2, Calcr, Naa20, Gpr50, Pdia6, Hdc, Nlrc4, Baiap3, Galns, C19ORF38, Lhx9, Mrps34, Mov10, Sptlc3, Ankmy2, Or56a3, Amigo3, Glp1r, Cartpt, Sox2, Kcnq1, Gtf2h2, Pusl1, Ramp1, Timp1,
Zdbf2, Pcbp4, Vwa3a, Cdhr2, Tnfrsf19, Esr1, Tmem67, Wdr6, Nenf, Tmem176b, Bub3, Thsd1, Gpx3, Cul7, Tent5a, Cul4b, Ndrg2, C17ORF80, C2ORF68, Kmt5c, Aldh4a1, TAZ, Lepr, Phkb, Ate1,
Ssr1, Cst11, Surf4, Spcs2, Il17f, Atp13a5, Erp29, Pgrmc1, Ikzf4, Zmym3, Gdpd2, Dusp11, Brwd1, Pcsk1n, Ddx39a, Dnaaf19, Ctxn2, Gpr45, Huwe1, Ucn3, Gtf3c2, N4bp1, Galr1, Qpctl, Dmtf1,
Or5ar1, Vim, Gstz1, Chmp2a, Fscn2, AW554918, Dlx1, Il10rb, Grn, Slc5a9, Fzd9, Ccdc180, Hyou1, Foxj1, Gpc4, Fhl1, Gal, Odad4, Fam76b, Klhl10, Hcrt, Rhbdd2, Gpld1, Ints8, Asb4,
Adamts12

Down-regulated or lower (300):
pc, Rarres1, Fcamr, Aloxe3, Slc10a5, P3h2, Sec14l4, Pkd1l3, Zwilch, Tas1r2, Fam47c, Pxmp4, Lsm14b, Syngr4, KIAA2018, Lrrc8e, Pex7, Ankrd53, Ttll11, CCDC169-SOHLH2, Cdk6, Ddx28, Gpr150, Ppp3cc, A2ml1,
Aoc3, Aadacl4, Myo5c, Soat1, Arb2a, Exoc3l, Gpr155, Lrig2, Tprkb, Entr1, Gstk1, Ms4a1, Ppp1r14d, Lpin3, Gcm1, Chdh, Recql, Pank1, Rapgef3, Heatr3, Vti1a, Ccdc134, Gorab, Nudt12, Mtmr2,
Slc28a1, Mark2, Tas2r138, Tppp2, Pacrg, Tecrl, Ush2a, Gpr132, Pgp, Mad2l1, Slc26a9, Clip1, Cela2a, Tmed5, C16ORF74, Plaa, Tmem170, Igfals, Epha2, Gpat2, Tgm1, Trim60, Hoxd12, Tnnt2, CXORF21,
C8b, Lipf, C10ORF107, Cby2, Nox3, Irak4, Camp, Gata6, Esco2, Itga9, Tmc2, Tmem106a, Sytl1, Vwa5b1, Pyroxd1, Dhx38, Mrgprx1, Tbr1, Sucnr1, Nudt17, Pls1, Mrps24, Mob3c, HIST2H3A, Spry3,
Prrg4, Txndc8, Lrrc39, Fbxl20, Aifm1, Uba1, Coq3, C2ORF76, Ccdc102a, Naa50, Angptl6, Cldn23, Kcna6, Pin1, Ipp, Slc7a13, Ak7, Psd4, C1ORF210, Ankrd12, LOC101929327, Slc36a3, Or6k2, Rft1, Cercam,
Erich1, Klhl38, Gpatch8, Ankle1, Adgrg2, Or10w1, Prr16, Fgd4, ZNF707, Abo, Upp1, Gramd2a, Skp2, Prss35, Ift122, Rbm28, Ttc39b, Dnai1, C17ORF67, Nol8, Kcnk6, Pard6a, Rxfp4, Lrrc8b, Cpap,
C7ORF55, Gpr63, Rrp1b, C11ORF88, CYP4A22, Tbxa2r, DAZ2, Tmed7, Ubqln3, Trim38, Pabpc1l, KIAA1407, Depdc1b, KIAA0391, Sf3b5, Lipm, Vsig10, Amtn, TAS2R4, Acsm5, Crlf1, Fabp6, Klk5, Tfip11, Mknk2,
Grxcr1, Atg4c, Ift70b, Ptchd3, Fut2, Cyp2u1, Ube2w, Mad2l2, Kif20a, Dio3, Lrriq3, Abhd6, Ggh, Ttc36, H2bc7, Abcd2, Slc45a2, Krtap15-1, Eif1ax, Esf1, Gpatch1, Bag5, Paqr3, Stk10, Rab37,
Plekho1, Mrpl46, Gins3, Chit1, Spata25, Rgs7bp, Snx7, Fzd1, Krt35, Cyp2r1, Slc37a4, Pkib, Tuft1, Rin3, Ehd1, Fgfbp3, ZNF174, Tln2, Atp2c1, Klrd1, Slc50a1, Hoxd3, Dcun1d3, Cd40lg, Fhdc1,
Dpp7, Hal, Cbln3, Ankmy1, Cd207, Ube2g1, Gpbar1, Prkd2, Pofut1, Lin54, Slc25a31, Ltb, Rbak, Sycn, LOC100129520, Sgms2, Magea10, Lgi2, Polrmt, Ptcd3, Il9r, Hepacam2, Pram1, Dcp2, Irak1bp1,
Diaph1, Lysmd1, Tmtc2, Rab33b, Plekhg4, Mrpl55, Fcer1a, Zfp212, Gpr160, Glcci1, Dph1, Adgrf3, Hoxd1, Jmjd4, Pals2, Cyp1a2, Nxt2, Reps2, Pus3, Klk8, Apob, Pkp4, Fdxacb1, Kcnc3, Usp44,
Trappc1, Map3k13, Zfp804a, Icam4, Cd53, Myf5, Unc50, Terf2, Cfap70, Taok3, Gbgt1, Klrg1, Zranb3, Ifi204, Amdhd1, Ckmt2, B4galnt3, Sgk2, G0s2, Col18a1, C1qtnf5, Triml1, Ube2b, Sfmbt2, Pdzd8
